Organism: Mus musculus
Source: miEAA, miRWalk GO mature

microRNAs (6):
mmu-miR-124-3p, mmu-miR-30e-5p, mmu-let-7b-5p, mmu-miR-541-5p, mmu-miR-19b-3p, mmu-miR-340-5p

microRNA set: GO0006446 regulation of translational initiation
